uroporphyrin-III C-methyltransferase activity
Escherichia coli K-12, Gene Ontology annotations

Catalysis of the reaction: uroporphyrinogen III + 2 S-adenosyl-L-methionine = precorrin-2 + 2 S-adenosyl-L-homocysteine + H+.

Identifier: GO:0004851
Parent terms: is a C-methyltransferase activity; is a S-adenosylmethionine-dependent methyltransferase activity
Aspect: molecular function
Evidence codes: EXP inferred from experiment; IBA biological aspect of ancestor; IDA direct assay; IEA electronic annotation

Genes annotated directly (1):
- cysG (siroheme synthase): enables, EXP PMID:2407234; IDA PMID:8573073; EXP PMID:9461500; IEA; 1 more
